Organism: Homo sapiens
Source: GeneSigDB
Tissue: Lung
Study organism: Human
Platform: Custom cDNA Array
Source paper: PMID 15149732, table41

Genes (15):
CDK6, PTPRK, MUC1, BEX1, MAGEA10, PCP4, MAL, MEST, PHLDA1, BEX3, NKX2-1, PLCB4, NELL2, TBX3, CRABP2

Signature: Lung_Turney04_19genes
Table 4. Effects of medium formulation on specific gene expression in DMS-79 cells
